# ventral thalamus

Organism: Danio rerio
Source: Alliance of Genome Resources curated wild-type expression
Aspect: zebrafish anatomy

Genes expressed here (99):
- nr4a2b (nuclear receptor subfamily 4, group A, member 2b): (Larval:Protruding-mouth, RNA in situ) PMID:18822380
- foxp2 (forkhead box P2): (Pharyngula:Prim-25, RNA in situ) PMID:16028276
- arxa (aristaless related homeobox a): (Segmentation:5-9 somites, RNA in situ) PMID:18358464; (Segmentation:14-19 somites, RNA in situ) PMID:16818451; 9 more
- cadm2b (cell adhesion molecule 2b): (Hatching:Long-pec, RNA in situ) PMID:18095341
- dbx1b (developing brain homeobox 1b): (Segmentation:26+ somites, RNA in situ) PMID:25212830; (Hatching:Long-pec, RNA in situ) PMID:25212830; 2 more
- grm5b (glutamate metabotropic receptor 5b): (Larval:Day 5, RNA in situ) PMID:23047810
- syn1 (synapsin I): (Larval:Protruding-mouth, RNA in situ) PMID:25239370
- manf (mesencephalic astrocyte-derived neurotrophic factor): (Adult, immunohistochemistry) PMID:22898306; (Adult, RNA in situ) PMID:22898306
- stk32a (serine/threonine kinase 32A): (Larval:Day 6, RNA in situ) PMID:41406966
- vwc2 (von Willebrand factor C domain containing 2): (Hatching:Long-pec, RNA in situ) PMID:28448525; (Pharyngula:Prim-5, RNA in situ) PMID:28448525; 1 more
- lhx5 (LIM homeobox 5): (Segmentation:10-13 somites, RNA in situ) PMID:22475147; (Pharyngula:Prim-5, RNA in situ) PMID:17164418; 7 more
- rprml (reprimo-like): (Pharyngula:Prim-5, RNA in situ) PMID:28562620; (Larval:Protruding-mouth, RNA in situ) PMID:28562620
- ddc (dopa decarboxylase): (Larval:Protruding-mouth, RNA in situ) PMID:22728160
- nr2f1a (nuclear receptor subfamily 2, group F, member 1a): (Hatching:Long-pec, RNA in situ) PMID:22836912
- cadm4 (cell adhesion molecule 4): (Hatching:Long-pec, RNA in situ) PMID:18095341
- elavl3 (ELAV like RNA binding protein 3): (Pharyngula:Prim-5, RNA in situ) PMID:21937870
- mir92b (microRNA 92b): (Larval:Day 5, RNA in situ) PMID:17711588
- eomesa (eomesodermin homolog a): (Pharyngula:Prim-25, RNA in situ) PMID:21471212; (Pharyngula:Prim-5, RNA in situ) PMID:18358464; 1 more
- lhx1a (LIM homeobox 1a): (Pharyngula:Prim-15, RNA in situ) PMID:22728160
- foxb1a (forkhead box B1a): (Pharyngula:Prim-15, RNA in situ) PMID:9683740; (Pharyngula:Prim-25, RNA in situ) PMID:9683740; 3 more
- sim1a (SIM bHLH transcription factor 1a): (Hatching:Long-pec, RNA in situ) PMID:19253397; (Hatching:Long-pec, RNA in situ) PMID:29530929; 6 more
- htr1aa (5-hydroxytryptamine receptor 1A a): (Larval:Protruding-mouth, RNA in situ) PMID:18839395
- mir219.1: (Larval:Day 5, RNA in situ) PMID:17711588
- dlx2b (distal-less homeobox 2b): (Pharyngula:Prim-25, RNA in situ) PMID:20658694; (Hatching:Long-pec, RNA in situ) PMID:20658694; 1 more
- tcf4 (transcription factor 4): (Hatching:Long-pec, RNA in situ) PMID:17478476; (Larval:Protruding-mouth, RNA in situ) PMID:17478476
- pax6a (paired box 6a): (Hatching:Long-pec, RNA in situ) PMID:25520628; (Segmentation:26+ somites, RNA in situ) PMID:7946344; 5 more
- pou3f1 (POU class 3 homeobox 1): (Pharyngula:Prim-15, RNA in situ) PMID:8674416
- ncam1b (neural cell adhesion molecule 1b): (Segmentation:20-25 somites, RNA in situ) PMID:11461158
- grm8b (glutamate metabotropic receptor 8b): (Adult, RNA in situ) PMID:35769333; (Larval:Day 5, RNA in situ) PMID:23047810; 1 more
- fezf2 (FEZ family zinc finger 2): (Pharyngula:Prim-25, RNA in situ) PMID:21471212; (Pharyngula:Prim-5, RNA in situ) PMID:17670791; 3 more
- grm8a (glutamate metabotropic receptor 8a): (Larval:Day 5, RNA in situ) PMID:23047810; (Adult, RNA in situ) PMID:35769333
- dre-mir-153a (microRNA 153a): (Larval:Day 5, RNA in situ) PMID:17711588
- nkx2.2a (NK2 homeobox 2a): (Hatching:Long-pec, RNA in situ) PMID:25520628; (Pharyngula:Prim-15, RNA in situ) PMID:22728160; 1 more
- dbx1a (developing brain homeobox 1a): (Pharyngula:Prim-5, RNA in situ) PMID:25212830; (Pharyngula:Prim-15, RNA in situ) PMID:7907015
- fgf19 (fibroblast growth factor 19): (Pharyngula:Prim-5, RNA in situ) PMID:16256099; (Segmentation:20-25 somites, RNA in situ) PMID:16256099
- ascl1a (achaete-scute family bHLH transcription factor 1a): (Segmentation:20-25 somites, RNA in situ) PMID:19903880; (Pharyngula:Prim-5, RNA in situ) PMID:19903880; 3 more
- dlx1a (distal-less homeobox 1a): (Pharyngula:Prim-25, RNA in situ) PMID:20658694; (Hatching:Long-pec, RNA in situ) PMID:20658694; 3 more
- syn3 (synapsin III): (Pharyngula:Prim-15, RNA in situ) PMID:25239370
- olig2 (oligodendrocyte lineage transcription factor 2): (Hatching:Long-pec, RNA in situ) PMID:22728160; (Larval:Protruding-mouth, RNA in situ) PMID:25255244; 2 more
- pth2ra (parathyroid hormone 2 receptor a): (Larval:Day 6, RNA in situ) PMID:41406966
- gad1b (glutamate decarboxylase 1b): (Pharyngula:Prim-5, RNA in situ) PMID:31507372; (Pharyngula:Prim-5, RNA in situ) PMID:23747543; 9 more
- otx2a (orthodenticle homeobox 2a): (Pharyngula:Prim-25, RNA in situ) PMID:8619954
- oprd1a (opioid receptor, delta 1a): (Hatching:Long-pec, RNA in situ) PMID:18082336
- isl1a (ISL LIM homeobox 1a): (Larval:Day 5, RNA in situ) PMID:24127437; (Pharyngula:Prim-5, RNA in situ) PMID:22265871; 2 more
- slc2a3a (solute carrier family 2 member 3a): (Adult, RNA in situ) PMID:31507372; (Pharyngula:Prim-5, RNA in situ) PMID:31507372; 2 more
- dlx6a (distal-less homeobox 6a): (Pharyngula:Prim-5, RNA in situ) PMID:20658694; (Hatching:Long-pec, RNA in situ) PMID:20658694
- bsx (brain specific homeobox): (Pharyngula:Prim-25, RNA in situ) PMID:29945867; (Larval:Protruding-mouth, RNA in situ) PMID:29945867; 4 more
- syn2a (synapsin IIa): (Larval:Protruding-mouth, RNA in situ) PMID:25239370
- gad2 (glutamate decarboxylase 2): (Larval:Day 4, RNA in situ) PMID:24374659
- yap1 (Yes1 associated transcriptional regulator): (Pharyngula:Prim-15, RNA in situ) PMID:24598795
- pcdh9 (protocadherin 9): (Hatching:Long-pec, RNA in situ) PMID:19616130; (Larval:Protruding-mouth, RNA in situ) PMID:19616130; 1 more
- negr1 (neuronal growth regulator 1): (Hatching:Long-pec, RNA in situ) PMID:38540422
- nr2e1 (nuclear receptor subfamily 2, group E, member 1): (Pharyngula:Prim-5, RNA in situ) PMID:17127102
- pcdh17 (protocadherin 17): (Pharyngula:Prim-15, RNA in situ) PMID:19616130; (Larval:Protruding-mouth, RNA in situ) PMID:19616130; 1 more
- nxph1 (neurexophilin 1): (Larval:Protruding-mouth, RNA in situ) PMID:21688347
- otpa (orthopedia homeobox a): (Larval:Day 5, immunohistochemistry) PMID:24127437; (Larval:Day 5, RNA in situ) PMID:24127437
- dmrta2 (DMRT like family A2): (Segmentation:14-19 somites, RNA in situ) PMID:22023386; (Segmentation:20-25 somites, RNA in situ) PMID:22023386
- ndel1a (nudE neurodevelopment protein 1-like 1a): (Larval:Protruding-mouth, RNA in situ) PMID:17482883
- meis2a (Meis homeobox 2a): (Larval:Day 4, RNA in situ) PMID:22728160
- gria1a (glutamate ionotropic receptor AMPA type subunit 1a): (Larval:Protruding-mouth, RNA in situ) PMID:18224707
- or30bt1 (odorant receptor family 30, subfamily BT, member 1): (Adult, RNA in situ) PMID:36944644
- nr2f1b (nuclear receptor subfamily 2, group F, member 1b): (Hatching:Long-pec, RNA in situ) PMID:22836912
- cadm3 (cell adhesion molecule 3): (Hatching:Long-pec, RNA in situ) PMID:18095341
- cadm1b (cell adhesion molecule 1b): (Hatching:Long-pec, RNA in situ) PMID:18095341
- cadm2a (cell adhesion molecule 2a): (Hatching:Long-pec, RNA in situ) PMID:18095341
- dnmt3bb.1 (DNA methyltransferase 3 beta, tandem duplicate b.1): (Hatching:Long-pec, RNA in situ) PMID:24509247; (Larval:Protruding-mouth, RNA in situ) PMID:24509247
- oprk1 (opioid receptor, kappa 1): (Adult, RNA in situ) PMID:16842913
- oprd1b (opioid receptor, delta 1b): (Adult, RNA in situ) PMID:17170080
- rad21a (RAD21 cohesin complex component a): (Juvenile:Days 45-89, RNA in situ) PMID:19723591
- htr2cl1 (5-hydroxytryptamine (serotonin) receptor 2C, G protein-coupled-like 1): (Hatching:Long-pec, RNA in situ) PMID:22521866
- zic2a (zic family member 2 (odd-paired homolog, Drosophila), a): (Segmentation:1-4 somites, RNA in situ) PMID:18358464
- nr4a2a (nuclear receptor subfamily 4, group A, member 2a): (Larval:Protruding-mouth, RNA in situ) PMID:18822380; (Pharyngula:Prim-5, RNA in situ) PMID:18822380; 1 more
- pyya (peptide YYa): (Larval:Protruding-mouth, RNA in situ) PMID:20943912
- hes1 (hes family bHLH transcription factor 1): (Segmentation:20-25 somites, RNA in situ) PMID:19903880; (Pharyngula:Prim-5, RNA in situ) PMID:19903880; 1 more
- mdga1 (MAM domain containing glycosylphosphatidylinositol anchor 1): (Hatching:Long-pec, RNA in situ) PMID:25572423
- hlx1 (H2.0 like homeo box 1): (Pharyngula:Prim-5, RNA in situ) PMID:16980626
- spon1b (spondin 1b): (Adult, RNA in situ) PMID:22768035
- dre-mir-222 (microRNA 222): (Larval:Day 5, RNA in situ) PMID:17711588
- dlx5a (distal-less homeobox 5a): (Hatching:Long-pec, RNA in situ) PMID:20658694; (Hatching:Long-pec, RNA in situ) PMID:23747543; 4 more
- creb1a (cAMP responsive element binding protein 1a): (Adult, immunohistochemistry) PMID:17531969
- ntrk3b (neurotrophic tyrosine kinase, receptor, type 3b): (Pharyngula:Prim-5, RNA in situ) PMID:29322524
- igsf21b (immunoglobin superfamily, member 21b): (Hatching:Pec-fin, immunohistochemistry) PMID:25490391
- nr4a3 (nuclear receptor subfamily 4, group A, member 3): (Larval:Protruding-mouth, RNA in situ) PMID:18822380
- atp1a2a (ATPase Na+/K+ transporting subunit alpha 2a): (Hatching:Pec-fin, RNA in situ) PMID:23097043
- uncx4.1 (Unc4.1 homeobox (C. elegans)): (Pharyngula:Prim-15, RNA in situ) PMID:31193955
- dlx2a (distal-less homeobox 2a): (Hatching:Long-pec, RNA in situ) PMID:36361705; (Hatching:Long-pec, RNA in situ) PMID:20504318; 31 more
- grm1a (glutamate metabotropic receptor 1a): (Adult, RNA in situ) PMID:23047810
- gria1b (glutamate ionotropic receptor AMPA type subunit 1b): (Larval:Protruding-mouth, RNA in situ) PMID:18224707
- bdnf (brain derived neurotrophic factor): (Pharyngula:Prim-5, RNA in situ) PMID:24588510
- th (tyrosine hydroxylase): (Larval:Day 4, RNA in situ) PMID:22728160; (Pharyngula:Prim-5, immunohistochemistry) PMID:18822380; 12 more
- prr12b (proline rich 12b): (Hatching:Long-pec, RNA in situ) PMID:38674426
- ntrk2b (neurotrophic tyrosine kinase, receptor, type 2b): (Pharyngula:Prim-5, RNA in situ) PMID:29322524
- kiss2 (kisspeptin 2): (Adult, immunohistochemistry) PMID:21325050
- cadm1a (cell adhesion molecule 1a): (Hatching:Long-pec, RNA in situ) PMID:18095341
- cyp19a1b (cytochrome P450 family 19 subfamily A member 1b): (Adult, immunohistochemistry) PMID:15803511; (Adult, RNA in situ) PMID:15474538
- slc6a3 (solute carrier family 6 member 3): (Larval:Protruding-mouth, RNA in situ) PMID:22728160; (Larval:Protruding-mouth, RNA in situ) PMID:22898306
- dre-mir-221 (microRNA 221): (Larval:Day 5, RNA in situ) PMID:17711588
- otx1 (orthodenticle homeobox 1): (Pharyngula:Prim-5, RNA in situ) PMID:8619954
- her4.2 (hairy-related 4, tandem duplicate 2): (Larval:Protruding-mouth, RNA in situ) PMID:21688347

Further genes annotated to more specific terms (47):
- pmch (pro-melanin-concentrating hormone)
- zbtb18 (zinc finger and BTB domain containing 18)
- cdh6 (cadherin 6)
- anos1b (anosmin 1b)
- cyp17a1 (cytochrome P450 family 17 subfamily A member 1)
- grin2aa (glutamate ionotropic receptor NMDA type subunit 2A a)
- cyp21a2 (cytochrome P450 family 21 subfamily A member 2)
- septin3 (septin 3)
- gdnfa (glial cell derived neurotrophic factor a)
- cyp17a2 (cytochrome P450, family 17, subfamily A, polypeptide 2)
- fdx1b (ferredoxin 1b)
- rbfox1 (RNA binding fox-1 homolog 1)
- hcrtr2 (hypocretin receptor 2)
- fdx1 (ferredoxin 1)
- adipor2 (adiponectin receptor 2)
- hsd3b1 (hydroxy-delta-5-steroid dehydrogenase, 3 beta- and steroid delta-isomerase 1)
- ucp1 (uncoupling protein 1)
- hsd3b2 (hydroxy-delta-5-steroid dehydrogenase, 3 beta- and steroid delta-isomerase 2)
- cyp11a1.1 (cytochrome P450 family 11 subfamily A member 1, tandem duplicate 1)
- grin1a (glutamate ionotropic receptor NMDA type subunit 1a)
- id2a (inhibitor of DNA binding 2a)
- grin2ba (glutamate ionotropic receptor NMDA type subunit 2B a)
- id3 (inhibitor of DNA binding 3)
- kiss1ra (KISS1 receptor a)
- crhb (corticotropin releasing hormone b)
- septin8b (septin 8b)
- pcdh19 (protocadherin 19)
- cyp11a1.2 (cytochrome P450 family 11 subfamily A member 1, tandem duplicate 2)
- grin2bb (glutamate ionotropic receptor NMDA type subunit 2B b)
- adipor1b (adiponectin receptor 1b)
- mir34b (microRNA 34b)
- septin5a (septin 5a)
- grin2ab (glutamate ionotropic receptor NMDA type subunit 2A b)
- slco1c1 (solute carrier organic anion transporter family, member 1C1)
- slc25a27 (solute carrier family 25 member 27)
- cyp11c1 (cytochrome P450, family 11, subfamily C, polypeptide 1)
- adipor1a (adiponectin receptor 1a)
- anos1a (anosmin 1a)
- id2b (inhibitor of DNA binding 2b)
- septin8a (septin 8a)
- cdh23 (cadherin related 23)
- hrh3 (histamine receptor H3)
- slc25a14 (solute carrier family 25 member 14)
- id4 (inhibitor of DNA binding 4)
- septin5b (septin 5b)
- ucp2 (uncoupling protein 2)
- ucp3 (uncoupling protein 3)

Identifier: ZFA:0000458
Synonyms: prethalamus
Parent terms: is a anatomical entity; is a multi-tissue structure; part of thalamus
Child terms with annotated genes: ventrolateral thalamic nucleus (23); intermediate thalamic nucleus (3); ventromedial thalamic nucleus (50); ventral thalamus nucleus (60)
